microRNA set: Prickle2
Species: Mus musculus
Database: miEAA, NPInter mature

microRNAs (2):
- mmu-miR-122-5p
- mmu-miR-374c-5p
